Organism: Homo sapiens
Source: Enrichr library Orphanet Augmented 2021
Set type: genes associated with a disease
Resource: http://www.orphadata.org/

Genes (101):
SOX5, PLEKHG1, CADM3, RIC3, TENM4, CYYR1, ANK3, ZNF608, SGCD, MAP9, SORBS2, ZNF135, PRUNE2, IGFBP5, CHL1, FAM13C, BOC, SYNE1, TSHZ2, CNTN3, UBE2QL1, CACNA1C, PBX1, MAP2, ANGPTL1,
EBF1, NTRK2, NRXN1, BMPR2, GUCY1A1, PRICKLE2, PCDHB4, BLTP1, KLF12, TUB, RNF180, MAPK10, GRIA3, ACKR3, RGS7BP, TNKS, LSAMP, PPP1R12B, NLGN4X, NBEA, NCOA1, PDZRN4, ASXL3, DMD, SCN3A,
ZNF423, CSRNP3, LDB2, NCKAP5, CNTN4, RUNX1T1, DTX3, DOP1A, SPARCL1, LARGE1, PTPRD, SETBP1, PREX2, PDGFRB, HECTD4, SEMA6D, TRO, NEXMIF, EHD3, AUTS2, ZNF532, GAB1, SYNE2, PLXNA4, CDR1,
DOK6, MAF, PCDH17, LRRN1, TCF4, FBXL7, KALRN, GUCY1B1, GPRASP1, PCDHGB6, ARID1B, ARMCX4, CNR1, SHISA6, KMT2C, CDK14, SESN3, EFS, PDZRN3, RCAN2, SEMA5A, GUCY1A2, MAP6, KCND3, RUFY3,
NFASC

Gene set: Intellectual disability-expressive aphasia-facial dysmorphism syndrome ORPHA:436151
